Organism: Rattus norvegicus
Source: miEAA, miRTarBase mature

microRNAs (2):
rno-miR-151-5p, rno-miR-672-5p

microRNA set: Tnfsf10
